Organism: Mus musculus
Source: miEAA, GO Annotations indirect mature

microRNAs (23):
mmu-miR-466n-3p, mmu-miR-223-3p, mmu-miR-669f-3p, mmu-miR-467f, mmu-miR-362-3p, mmu-miR-7b-5p, mmu-miR-669m-3p, mmu-miR-669c-3p, mmu-miR-30c-5p, mmu-miR-136-5p, mmu-miR-466e-3p, mmu-miR-297b-3p, mmu-miR-323-3p, mmu-miR-30a-5p, mmu-miR-466a-3p, mmu-miR-466f-3p, mmu-miR-466d-3p, mmu-miR-1958, mmu-miR-376c-3p, mmu-miR-466q, mmu-miR-34b-5p, mmu-miR-329-3p, mmu-miR-467g

microRNA set: dopaminergic neuron axon guidance (GO:0036514)
